Organism: Homo sapiens
Source: HGNC gene groups

Members (18):
- EOMES (eomesodermin)
- MGA (MAX dimerization protein MGA)
- TBR1
- TBX1
- TBX10
- TBX15
- TBX18
- TBX19
- TBX2
- TBX20
- TBX21
- TBX22
- TBX23P
- TBX3
- TBX4
- TBX5
- TBX6
- TBXT

Gene group: T-box transcription factors (TBX)
References: PMID:25294936.
Identifier: HGNC group 766
